Organism: Homo sapiens
Source: Enrichr library DisGeNET
Set type: genes associated with a disease
Resource: https://www.disgenet.org

Genes (12):
CPAP, ESCO2, ATRIP, PLK4, RBBP8, COL3A1, B4GALT7, TRAIP, PCNT, CENPE, ATR, CEP152

Gene set: Absent earlobe
